positive regulation of macrophage migration
Rattus norvegicus, Gene Ontology annotations

Any process that activates or increases the frequency, rate or extent of macrophage migration.

Identifier: GO:1905523
Synonyms: up regulation of macrophage migration; up-regulation of macrophage migration; upregulation of macrophage migration
Parent terms: is a positive regulation of mononuclear cell migration; is a regulation of macrophage migration
Regulates: positively regulates macrophage migration
Child terms with annotated genes: positive regulation of macrophage chemotaxis (23); positive regulation of microglial cell migration (6)
Aspect: biological process
Evidence codes: IEA electronic annotation; IMP mutant phenotype; ISO sequence orthology

Genes annotated directly (4):
- Csf1 (colony stimulating factor 1): involved in, ISO
- Csf1r (colony stimulating factor 1 receptor): involved in, IMP PMID:18987110; IMP PMID:21519331; IMP PMID:23408165; IMP PMID:24056626
- Mmp14 (matrix metallopeptidase 14): involved in, IEA; ISO
- Rtn4 (reticulon 4): involved in, ISO

Further genes annotated to more specific terms (25):
Cxcl17, C5ar1, Cmklr1, Ccl2, Ptprj, C3ar1, Thbs1, Rarres2, P2ry12, Slamf1, Cx3cl1, Ccl5, Mapk1, Mdk, Cx3cr1, Tnfsf18, P2rx4, Il34, Akirin1, Mstn, Trem1, Trem2, Mapk3, Ptk2, Trpv4
